Schinzel type phocomelia
Danio rerio, Alliance of Genome Resources disease annotations

A syndrome characterized by severe malformations of upper and lower limbs, severely hypoplastic pelvis, and abnormal genitalia that has material basis in homozygous or compound heterozygous mutation in the WNT7A gene on chromosome 3p25.1.

Identifier: DOID:0112181
Synonyms: AARRS; Al-Awadi/Raas-Rothschild/Schinzel phocomelia syndrome; Al-Awadi/Raas-Rothschild syndrome; Al Awadi Syndrome; Al Awadi Teebi Farag syndrome; aplasia/hypoplasia of limbs and pelvis
Parent terms: is a autosomal recessive disease; is a amenorrhea; is a syndrome; is a osteochondrodysplasia; is a Ectromelia
Evidence codes: IEA electronic annotation

Associated genes (1):
- wnt7aa (wingless-type MMTV integration site family, member 7Aa): implicated via orthology, IEA based on WNT7A (Hsa)
